Phenotype: small vertebral body
Species: Mus musculus
Database: Mouse Genome Informatics, Mammalian Phenotype annotations of single-gene genotypes
Description: decreased size of the main cylindrical portion of the vertebra ventral to the vertebral canal
Identifier: MP:0004670
Synonyms: decreased vertebral body size; reduced vertebral body size
Parent terms: is a abnormal vertebral body morphology
Child terms with annotated genes: vertebral body hypoplasia (4); short vertebral body (7)

Genes whose perturbation gives this phenotype (10):
- Mir140 (microRNA 140): Mir140<em1Tkob>/Mir140<em1Tkob> PMID:30804514
- Spry2 (sprouty RTK signaling antagonist 2): Spry2<tm1.1Mrt>/Spry2<tm1.1Mrt> PMID:34423857
- Foxc1 (forkhead box C1): Foxc1<tm1Blh>/Foxc1<tm1Blh> PMID:9635428
- Chrd (chordin): Chrd<tm1Emdr>/Chrd<tm1Emdr> PMID:12810603
- Pax1 (paired box 1): Pax1<tm2Neu>/Pax1<tm2Neu> PMID:10364424
- Foxc2 (forkhead box C2): Foxc2<tm1Miu>/Foxc2<tm1Miu> PMID:10364424
- Mycn (Mycn proto-oncogene, bHLH transcription factor): Mycn<tm1Nagy>/Mycn<tm2.1Nagy> PMID:9635194
- Tbx6 (T-box 6): Tbx6<rv>/Tbx6<rv> PMID:4073528
- Bmper (BMP-binding endothelial regulator): Bmper<tm1Ysas>/Bmper<tm1Ysas> PMID:17035289; Bmper<tm2Ysas>/Bmper<tm2Ysas> PMID:17035289
- Pth (parathyroid hormone): Pth<tm1Dgo>/Pth<tm1Dgo> PMID:11994406

Further genes annotated to more specific terms (9):
- Notch2 (notch 2)
- Col2a1 (collagen, type II, alpha 1)
- Lasp1 (LIM and SH3 protein 1)
- Ror2 (receptor tyrosine kinase-like orphan receptor 2)
- Hgs (HGF-regulated tyrosine kinase substrate)
- Cacna2d2 (calcium channel, voltage-dependent, alpha 2/delta subunit 2)
- Nkx3-2 (NK3 homeobox 2)
- Fgfr3 (fibroblast growth factor receptor 3)
- Col1a1 (collagen, type I, alpha 1)
